# MRPL35

Organism: Homo sapiens
Source: Enrichr library BioPlex 2017
Set type: proteins that physically interact with the named protein or belong to its complex
Resource: http://bioplex.hms.harvard.edu/

Genes (37):
MRPL38, DCAF1, MRPL55, IPO5, MRPL30, MRPL40, MRPL15, NAP1L4, MRPS30, MRPS18A, MRPL47, MRPL50, MRPL28, MRPL20, LUC7L, MRPL4, NAP1L1, MRPL2, MRPL41, MRPL27, MRPL45, MRPL42, METAP2, MRPL12, MALSU1,
MKI67, MRPL39, UBE2O, RANBP6, MRPL49, MRPL3, MRS2, MRPL10, MRPL13, HNRNPA1, MRPL34, MRPL48
